# LPCAT3

Organism: Homo sapiens
Source: Enrichr library BioPlex 2017
Set type: proteins that physically interact with the named protein or belong to its complex
Resource: http://bioplex.hms.harvard.edu/

Genes (18):
C3AR1, CHRM4, FBXL4, GYPB, HTR2C, IPPK, KDELR3, LPAR1, LPAR6, OPRM1, POMK, SLC22A16, SLC22A6, SLC5A8, TACR1, TSPAN2, UPK1A, VTN
